Set: hsa-miR-1911
Species: Homo sapiens
Database: Harmonizome dataset TargetScan Predicted Conserved microRNA Targets
Description: microRNA 1911. microRNAs (miRNAs) are short (20-24 nt) non-coding RNAs that are involved in post-transcriptional regulation of gene expression in multicellular organisms by affecting both the stability and translation of mRNAs. miRNAs are transcribed by RNA polymerase II as part of capped and polyadenylated primary transcripts (pri-miRNAs) that can be either protein-coding or non-coding. The primary transcript is cleaved by the Drosha ribonuclease III enzyme to produce an approximately 70-nt stem-loop precursor miRNA (pre-miRNA), which is further cleaved by the cytoplasmic Dicer ribonuclease to generate the mature miRNA and antisense miRNA star (miRNA*) products. The mature miRNA is incorporated into a RNA-induced silencing complex (RISC), which recognizes target mRNAs through imperfect base pairing with the miRNA and most commonly results in translational inhibition or destabilization of the target mRNA. The RefSeq represents the predicted microRNA stem-loop. [provided by RefSeq, Sep 2009] (NCBI Entrez Gene Database, 100302222)
Link: http://www.targetscan.org/cgi-bin/targetscan/vert_70/targetscan.cgi?mirg=hsa-miR-1911
Set type: microRNA
Association: target gene-microRNA associations predicted using conserved miRNA seed sequences
Measurement: association by computational motif search

Genes (87):
SUSD6 GPR45 CRIP3 FRS2 SERF2 SPTY2D1 MAP3K1 GNB4 CDC27 SH3BGRL2 PDIK1L MAP3K2 SART3 SLC39A13 PHKA1 C6orf62 POGK LDB1 ZFY DZIP1 OSR1 TAF1 LUC7L3 JUNB ZFX
MEF2C RIT1 KMT5A ARF1 KLF16 DLC1 CALM2 ADAMTS18 NF2 BICD2 PTGS2 SPRY1 GRPEL2 NR2E1 CLCN5 AXIN2 FUT8 GID8 UBE2Q1 EBF3 SLC25A36 CTBP2 HNRNPA2B1 ARHGEF6 MYO18A
TOR1AIP2 FIGNL2 FBXO11 C2CD2L HIPK2 C21orf91 CUL3 KIF1B JDP2 ERC1 CLASP1 HIC2 PCDHGA5 PCDHGA4 PCDHGA1 PCDHGC3 PCDHGC4 PCDHGC5 PCDHGA7 PCDHGA6 PCDHGA8 PCDHGA3 PCDHGA2 PCDHGA9 PCDHGA12
PCDHGA11 PCDHGB3 PCDHGB4 PCDHGB5 PCDHGB6 PCDHGB7 PCDHGA10 PCDHGB1 PCDHGB2 MCFD2 DCLK1 PRTG
